Gene set: GOBP_SPHINGOSINE_1_PHOSPHATE_RECEPTOR_SIGNALING_PATHWAY
Species: Mus musculus
Database: MSigDB 2026.2.Mm, GO biological process
Description: sphingosine-1-phosphate receptor signaling pathway
Exact source: GO:0003376

Members (17):
S1pr4, Sphk1, Gpr3, S1pr1, Rac1, Pik3cb, Mfsd2b, Cd69, Ezr, Spns2, Akt1, S1pr3, Sphk2, Pik3cg, S1pr2, Gpr6, S1pr5
